# pre-snoRNP complex

Organism: Dictyostelium discoideum
Source: Gene Ontology annotations
Aspect: cellular component
Evidence codes: IBA biological aspect of ancestor

A ribonucleoprotein complex that contains a precursor small nucleolar RNA (pre-snoRNA) and associated proteins, and forms during small nucleolar ribonucleoprotein complex (snoRNP) assembly. Pre-snoRNP complexes may contain proteins not found in the corresponding mature snoRNP complexes.

Genes annotated directly (2):
- DDB_G0276213 (hypothetical protein): part of, IBA
- DDB_G0282901 (hypothetical protein): part of, IBA

Identifier: GO:0070761
Synonyms: pre-small nucleolar ribonucleoprotein complex
Parent terms: is a ribonucleoprotein complex
